# TFCP2L1 (transcription factor CP2 like 1)

Organism: Homo sapiens
Source: ChEA3 tissue library, muscle
Content: genes co-expressed with the factor in samples of this tissue

Co-expressed genes (300):
CFTR, TMPRSS2, IGHA2, MUC4, CEACAM5, OLFM4, AC069513.1, MUC5B, JCHAIN, MUC12, MUC2, IGHA1, NXPE1, NXPE4, GPR15, IGKV1-9, SCNN1B, SPINK4, FCGBP, CEACAM6, TSPAN1, AC233755.1, KRT20, MUC5AC, CTD-2007N20.1,
RP11-172C16.4, IGHJ5, IGKC, IGHV1-69-2, IGHJ4, CH17-224D4.2, B3GNT3, IGHV3-21, PIGR, ADAMDEC1, CH17-60O17.5, GPR15LG, IGLC2, EPS8L3, B3GNT6, CLDN8, QTRT1P1, RETNLB, AGR2, IGHV1-18, CEACAM7, CEACAM1, LRRC31, IGHV3-7, IGKV3-20,
ZG16, AC098826.5, SLC26A3, TRIM40, MUC17, FAM3D, TRIM15, IGKV3-11, LGALS4, IGHV3-72, IGLV2-14, IGHV4-39, IGKV1-5, MUC13, IGKV3-15, IGHV1OR15-4, RP11-361C13.1, EHF, POF1B, ST6GALNAC1, B3GALT5, CLCA1, IGLV3-1, CA1, CDH17,
IGHJ3P, IGKV1-6, AC000111.4, IGKV1D-39, IGHV4-59, SLC6A7, IGLV2-8, TFF3, MUC3A, SLC44A4, GUCA2A, CLDN3, REG4, IGHV3-23, AGR3, IGHV3-48, SACK1E, IGLC3, CAPN8, MS4A12, IGHV1-69, IGHV3-15, ATOH1, LEFTY1, AIFM3,
IGLV2-11, C9orf152, CLRN3, IGKV1-12, TMIGD1, FAM177B, CDHR1, PHGR1, MS4A1, IGKV1-17, BNIP3P4, IGHV4-61, FXYD3, IGHV4-34, B3GNT7, VSIG2, IGHV3-11, NHERF4, GPX2, RP11-747H7.1, CAPN13, TC2N, PLAC8, ATP2C2, IGHV4-28,
IGKV1-33, ELF3, GPA33, ERN2, LA16C-13E4.3, PRR15L, IGHG4, ISX, IGHV1-2, IGKV4-1, CAPN9, IGLV7-43, LCN2, IGLV1-47, IGHJ2, CBLC, INSL5, AOC1, LRATD1, HEPACAM2, IGKJ4, SLC17A4, IGLV1-40, BEST2, HNF4A,
IGKJ5, IGHV1-46, MST1R, IGLC1, TRIM31, PLA2G2A, RP11-203L2.3, PLS1, IGHV5-51, RP11-460N11.2, IGHV6-1, AC000111.5, IGHV4-55, EPCAM, MISP, IGHJ3, NOX1, ENTPD8, IGHV3-33, CDCA4P2, NR1I2, GCNT3, FUT3, CTD-2165H16.3, DQX1,
TRPM6, CLCA4, SCNN1A, FABP1, IGKV1-27, IGKV2D-28, IGHM, ST14, CLDN7, IGHV3-6, AMN, IGKV1-16, SLC26A2, IGKV2-24, MRPS36P2, IGKV3D-20, IGHV3-19, MYO1A, IGKV2-28, IGLV6-57, IGLL5, FOXA2, IGKV2D-40, AC136616.2, ANO7,
NDUFS5P1, PNLIPRP2, IGKV3-7, DUOX2, IGHV3-74, IGHV4-4, PCK1, FRYL, HNF4G, HSD11B2, TMEM225, TJP3, RNF43, IGHV3OR16-9, S100P, CR2, AC141272.1, ABO, ATP2A3, IGKV2-30, PDE9A, IGHV3-62, OTULINL, RAD17P1, TMPRSS4,
TNFRSF11A, ESRP1, SNRPEP10, A1CF, TMEM45B, ANO9, FA2H, RGS1, VIL1, VIP, IGHV3-49, IGHV3-20, CH17-224D4.1, SLC30A10, NUTF2P3, ARL14, MYB, ACSL5, TOX3, APOBR, IGHV3-63, ARHGEF38, IGKV1D-8, LY75, ADAM28,
IGHV7-34-1, AC159540.14, SIDT1, BTNL3, MOGAT2, BNIP3P3, GPR160, SATB2, PIK3CG, LRRC19, CLMN, IGHV3OR16-8, HHLA2, ADAD1P2, GAL3ST2, CDHR2, RP11-639F1.3, OR6M2P, GTSF1, TLDC2, CTC-461H2.2, IL2RG, SLC12A2, GALNT3, RBM47,
RP11-314N13.10, FZD5, PRSS48, LPAR5, IGHV3-43, LRRC37A4P, IGLV7-46, MTND4P23, MAP7, CDH1, ELAPOR1, PGCKA1, GRIN1, OR2A7, TPD52, HNRNPA1P17, CRACR2A, INAVA, SYTL2, ESRP2, SMIM5, RP3-407E4.3, SLC35A3, MPZL2, MYO5B
